Gene list: LINC00667
Species: Homo sapiens
Database: Enrichr library lncHUB lncRNA Co-Expression
Set type: genes whose expression correlates most with the named gene across public RNA-seq samples
Resource: https://amp.pharm.mssm.edu/lnchub/

Genes (100):
ABAT, ADAM22, ADD1, ADGRB3, AKT3, APBA1, APBB1, ARHGEF9, ARK2C, ARMCX4, B4GAT1, BCL2L2, BLOC1S6, C14orf132, CBX7, CD99L2, CDC14B, CDS2, CELF6, CLASP2, CLCN6, CNRIP1, CRMP1, CRY2, CTIF,
DENND5B, DNAAF9, DNAJC18, DPP6, EID1, EPB41L3, EPM2A, EZH1, FAM13C, FAM168B, FAM219A, FAN1, FAXDC2, GABARAPL2, GNAO1, GPRASP1, GPRASP2, GSPT2, HABP4, HCFC2, HDHD2, IGIP, JAKMIP2, JPH4, KCNB1,
KIAA0408, KIDINS220, KLF9, KLHDC1, LANCL1, LYRM7, MAGEH1, MAPRE2, MICU3, MPDZ, NALCN, NAP1L5, NKIRAS1, PEX12, PID1, PIK3C3, PJA2, PLEKHM3, POU6F1, RAB12, RIC3, RNF112, RRAGB, RUFY3, SAP30L,
SCAPER, SERINC1, SIK2, SLC22A17, SPAG9, TARS3, TCEAL2, TERF2IP, THAP5, TRIM23, TRPC1, TSPYL4, TTBK1, TTBK2, TUB, UNC80, USP30, WDR17, ZBTB14, ZDHHC15, ZDHHC17, ZEB1, ZNF181, ZNF25, ZNF540
